Organism: Dictyostelium discoideum
Source: Gene Ontology annotations
Aspect: molecular function
Evidence codes: IBA biological aspect of ancestor

Genes annotated directly (2):
- DDB_G0274687 (hypothetical protein): contributes to, IBA
- drap1 (hypothetical protein): enables, IBA

Further genes annotated to more specific terms (3):
DDB_G0274953 gtf2b gtf2a1

GO term: core promoter sequence-specific DNA binding
Binding to a sequence of DNA that is part of a core promoter region. The core promoter is composed of the transcription start site and binding sites for the RNA polymerase and the basal transcription machinery. The transcribed region might be described as a gene, cistron, or operon.
Identifier: GO:0001046
Parent terms: is a transcription cis-regulatory region binding
Child terms with annotated genes: RNA polymerase II core promoter sequence-specific DNA binding (2); RNA polymerase I core promoter sequence-specific DNA binding (1)
